Organism: Homo sapiens
Source: Probes & Drugs

Targets (15):
- ALOX15 (arachidonate 15-lipoxygenase): biochemical pActivity 4.8
- CYP1A2 (cytochrome P450 family 1 subfamily A member 2): biochemical pActivity 7.2
- CYP2C19 (cytochrome P450 family 2 subfamily C member 19): biochemical pActivity 6.9
- CYP2C9 (cytochrome P450 family 2 subfamily C member 9): biochemical pActivity 5.6
- CYP2D6 (cytochrome P450 family 2 subfamily D member 6 (gene/pseudogene)): biochemical pActivity 5.7
- CYP3A4 (cytochrome P450 family 3 subfamily A member 4): biochemical pActivity 5.5
- FFP: biochemical pActivity 5.55
- HSD17B10 (hydroxysteroid 17-beta dehydrogenase 10): biochemical pActivity 4.45
- HTR2C (5-hydroxytryptamine receptor 2C): cellular pActivity 6.58
- KDM4E (lysine demethylase 4E): biochemical pActivity 4.55
- KMT2A (lysine methyltransferase 2A): biochemical pActivity 4.45
- MAPK1 (mitogen-activated protein kinase 1): biochemical pActivity 4.5
- MAPT (microtubule associated protein tau): biochemical pActivity 4.4
- MEN1 (menin 1): biochemical pActivity 4.45
- TP53 (tumor protein p53): biochemical pActivity 4.9

Compound: WAY 629 hydrochloride
